# SP140L

Organism: Homo sapiens
Source: miEAA, miRTarBase mature

microRNAs (65):
hsa-miR-1273h-5p, hsa-miR-1302, hsa-miR-1468-3p, hsa-miR-149-3p, hsa-miR-1827, hsa-miR-1910-3p, hsa-miR-212-5p, hsa-miR-2467-3p, hsa-miR-30b-3p, hsa-miR-30c-1-3p, hsa-miR-30c-2-3p, hsa-miR-3122, hsa-miR-3189-3p, hsa-miR-3190-5p, hsa-miR-340-3p, hsa-miR-34b-3p, hsa-miR-3606-5p, hsa-miR-3612, hsa-miR-3614-5p, hsa-miR-362-5p, hsa-miR-3649, hsa-miR-3689a-3p, hsa-miR-3689b-3p, hsa-miR-3689c, hsa-miR-3913-5p,
hsa-miR-3926, hsa-miR-3929, hsa-miR-4298, hsa-miR-4329, hsa-miR-4478, hsa-miR-4497, hsa-miR-4524a-3p, hsa-miR-4524b-3p, hsa-miR-4684-5p, hsa-miR-4728-5p, hsa-miR-4768-3p, hsa-miR-4786-5p, hsa-miR-485-5p, hsa-miR-500b-5p, hsa-miR-501-5p, hsa-miR-548aj-5p, hsa-miR-548aw, hsa-miR-548c-3p, hsa-miR-548f-5p, hsa-miR-548g-5p, hsa-miR-548s, hsa-miR-548x-5p, hsa-miR-585-5p, hsa-miR-650, hsa-miR-6500-3p,
hsa-miR-6511a-5p, hsa-miR-6771-3p, hsa-miR-6779-5p, hsa-miR-6780a-5p, hsa-miR-6785-5p, hsa-miR-6788-5p, hsa-miR-6799-5p, hsa-miR-6827-3p, hsa-miR-6849-3p, hsa-miR-6883-5p, hsa-miR-6884-5p, hsa-miR-7106-5p, hsa-miR-711, hsa-miR-887-5p, hsa-miR-942-5p
